GO term: negative regulation of developmental process
Species: Gallus gallus
Database: Gene Ontology annotations
Description: Any process that stops, prevents or reduces the rate or extent of development, the biological process whose specific outcome is the progression of an organism over time from an initial condition (e.g. a zygote, or a young adult) to a later condition (e.g. a multicellular animal or an aged adult).
Identifier: GO:0051093
Synonyms: down regulation of developmental process; down-regulation of developmental process; downregulation of developmental process
Parent terms: is a negative regulation of biological process; is a regulation of developmental process
Regulates: negatively regulates developmental process
Child terms with annotated genes: negative regulation of Wnt signaling pathway involved in heart development (1); negative regulation of mitochondrial fusion (7); negative regulation of cell differentiation (242); negative regulation of epidermis development (4); negative regulation of isotype switching (2); negative regulation of embryonic development (1); negative regulation of muscle organ development (6); negative regulation of developmental growth (22); negative regulation of nervous system development (33); negative regulation of blood vessel remodeling (1); negative regulation of dendritic spine development (2); negative regulation of cartilage development (16); negative regulation of biomineral tissue development (12); negative regulation of neuron projection regeneration (5); negative regulation of mesenchymal cell proliferation involved in ureter development (1); negative regulation of kidney development (2); negative regulation of mitochondrial fission (1); negative regulation of bone trabecula formation (1); negative regulation of cardiac chamber formation (1); negative regulation of vasculature development (53); negative regulation of muscle tissue development (6); negative regulation of stem cell population maintenance (3); negative regulation of embryonic camera-type eye development (1); negative regulation of retina development in camera-type eye (1); negative regulation of bone development (2); negative regulation of adipose tissue development (2); negative regulation of morphogenesis of an epithelium (3); negative regulation of gonad development (2); negative regulation of metanephric S-shaped body morphogenesis (1); negative regulation of metanephric comma-shaped body morphogenesis (1); negative regulation of dendrite development (2); negative regulation of synapse maturation (1); negative regulation of ovarian follicle development (1); negative regulation of mesoderm development (1); negative regulation of lamellipodium morphogenesis (1); negative regulation of mesenchymal cell proliferation involved in lung development (1)
Aspect: biological process
Further genes annotated only to more specific terms: 338
Evidence codes: IEA electronic annotation

Genes annotated directly (3):
- DLL1 (delta like canonical Notch ligand 1): involved in, IEA
- OTUD5 (OTU deubiquitinase 5): involved in, IEA
- PTEN (phosphatase and tensin homolog): involved in, IEA
